Gene list: PMC3323875 F3
Species: Homo sapiens
Database: Enrichr library PFOCR Pathways 2023
Study: PMC3323875
Set type: genes read from a pathway figure of a published paper
Resource: https://pfocr.wikipathways.org/

Genes (13):
- RICTOR (RPTOR independent companion of MTOR complex 2)
- IRS2 (insulin receptor substrate 2)
- GRB10 (growth factor receptor bound protein 10)
- IRS1 (insulin receptor substrate 1)
- INS (insulin)
- GRB2 (growth factor receptor bound protein 2)
- IGF1 (insulin like growth factor 1)
- TSC2 (TSC complex subunit 2)
- RHEB (Ras homolog, mTORC1 binding)
- INS2
- IGF1R (insulin like growth factor 1 receptor)
- ERBB3 (erb-b2 receptor tyrosine kinase 3)
- TSC1 (TSC complex subunit 1)
